Organism: Pseudomonas putida KT2440
Source: iModulonDB, dataset precise321
Method: independent component analysis of an RNA expression compendium
Expression variance explained: 0.76%

Member genes:
- PP_0161: putative transmembrane sensor [Inorganic ion transport and metabolism]
- PP_0162: RNA polymerase sigma-70 factor, ECF subfamily [Transcription]
- PP_0180: putative cytochrome c family protein [Inorganic ion transport and metabolism]
- gltR-I (PP_0271): DNA-binding response regulator [Transcription]
- PP_0350: Outer membrane ferrichrome-iron receptor [Inorganic ion transport and metabolism]
- PP_0351: putative Transmembrane sensor protein [Inorganic ion transport and metabolism]
- PP_0352: RNA polymerase sigma-70 factor, ECF subfamily [Transcription]
- bfr-I (PP_0482): bacterioferritin [Inorganic ion transport and metabolism]
- PP_0667: RNA polymerase sigma-70 factor, ECF subfamily [Transcription]
- PP_0668: putative Transmembrane sensor [Inorganic ion transport and metabolism]
- PP_0685: conserved protein of unknown function
- PP_0700: putative Transmembrane sensor [Inorganic ion transport and metabolism]
- PP_0703: putative Transmembrane sensor [Inorganic ion transport and metabolism]
- PP_0704: RNA polymerase sigma-70 factor, ECF subfamily [Transcription]
- PP_0861: outer membrane ferric siderophore receptor [Inorganic ion transport and metabolism]
- PP_0862: PKHD-type hydroxylase PP_0862 [Function unknown]
- PP_0863: conserved protein of unknown function [Function unknown]
- PP_0865: ECF subfamily RNA polymerase sigma-24 factor [Transcription]
- PP_0913: conserved exported protein of unknown function [Inorganic ion transport and metabolism]
- bfr-II (PP_1082): bacterioferritin [Inorganic ion transport and metabolism]
- PP_1083: (2Fe-2S)-binding protein [Inorganic ion transport and metabolism]
- PP_1651: two-component response regulator [Transcription]
- PP_2192: putative RNA polymerase sigma-70 factor, ECF subfamily/transmembrane sensor protein [Transcription]
- PP_3085: putative Transmembrane sensor [Inorganic ion transport and metabolism]
- PP_3086: putative RNA polymerase sigma-70 factor [Transcription]
- PP_3155: putative Outer membrane ferric siderophore receptor [Cell wall/membrane/envelope biogenesis]
- PP_3576: putative Transmembrane sensor [Inorganic ion transport and metabolism]
- PP_4070: conserved protein of unknown function [Function unknown]
- PP_4208: RNA polymerase sigma-70 factor, ECF subfamily [Transcription]
- PP_4604: putative permease of the drug/metabolite transporter (DMT) superfamily [Amino acid transport and metabolism]
- PP_4610: conserved protein of unknown function containing PepSY-associated TM helix domain [Function unknown]
- PP_5699: putative iron uptake protein [Function unknown]
- PP_4611: RNA polymerase sigma-70 factor, ECF subfamily [Transcription]
- exbB (PP_5306): Biopolymer transport protein ExbB [Intracellular trafficking, secretion, and vesicular transport]
- exbD (PP_5307): TonB-gated outer membrane transporter - gating inner membrane protein [Intracellular trafficking, secretion, and vesicular transport]
- tonB (PP_5308): Protein TonB [Cell wall/membrane/envelope biogenesis]

iModulon: FleQ/Fur iModulon
Regulator: FleQ
Function: Inorganic ion transport and metabolism
Category: Element homeostasis
Overlap with the known regulon: precision 72%, recall 9%
